Disease: nicotine dependence
Species: Mus musculus
Database: Rat Genome Database disease ontology annotations
Description: A substance dependence that is characterized by a physical dependence on nicotine.
Identifier: DOID:0050742
Synonyms: Nicotine Use Disorder; Tobacco Dependence; tobacco use disorder
Parent terms: is a substance dependence
Evidence codes: IDA direct assay; IEP expression pattern; IMP mutant phenotype; ISO sequence orthology

Genes annotated directly (80):
- Adra2a (adrenergic receptor, alpha 2a): susceptibility, ISO PMID:17612790
- Ahr (aryl-hydrocarbon receptor): ISO from CTD PMID:25482063
- Ankk1 (ankyrin repeat and kinase domain containing 1): ISO PMID:25273375 | onset, ISO PMID:21936764 | susceptibility, ISO PMID:17085484; ISO PMID:18354387; ISO PMID:22382052; 1 more | treatment, ISO PMID:21540761
- Apbb1 (amyloid beta precursor protein binding family B member 1): susceptibility, ISO PMID:18777128
- Apc2 (APC regulator of WNT signaling pathway 2): ISO PMID:35170441
- Arrb2 (arrestin, beta 2): ISO PMID:25450229 | severity, ISO PMID:17579607
- Arvcf (armadillo repeat gene deleted in velocardiofacial syndrome): ISO from CTD PMID:38025780
- Bdnf (brain derived neurotrophic factor): IEP PMID:33242460; ISO from CTD PMID:17186223; ISO PMID:25155311
- Cck (cholecystokinin): susceptibility, ISO PMID:11509018
- Chrm5 (cholinergic receptor, muscarinic 5): susceptibility, ISO PMID:17608938
- Chrna3 (cholinergic receptor, nicotinic, alpha polypeptide 3): ISO from CTD PMID:18414406 | severity, ISO PMID:27663783; ISO PMID:29993116 | susceptibility, ISO PMID:19706762; ISO PMID:21312287; ISO PMID:21747048; 1 more
- Chrna4 (cholinergic receptor, nicotinic, alpha polypeptide 4): IEP PMID:33242460; ISO from CTD; ISO from ClinVar PMID:20016990 | susceptibility, ISO from OMIM
- Chrna5 (cholinergic receptor, nicotinic, alpha polypeptide 5): ISO from CTD PMID:18414406; ISO PMID:21618602 | severity, ISO PMID:27663783; ISO PMID:29993116 | susceptibility, ISO PMID:19706762; ISO PMID:20587604; ISO PMID:29621993
- Chrna6 (cholinergic receptor, nicotinic, alpha polypeptide 6): ISO PMID:18704094; ISO from CTD PMID:20418888 | susceptibility, ISO PMID:28851948
- Chrna7 (cholinergic receptor, nicotinic, alpha polypeptide 7): IEP PMID:33242460; ISO from CTD PMID:24289814
- Chrnb2 (cholinergic receptor nicotinic beta 2 subunit): IEP PMID:33242460
- Chrnb3 (cholinergic receptor, nicotinic, beta polypeptide 3): ISO PMID:18704094; ISO from CTD PMID:20418888; ISO PMID:24731518 | susceptibility, ISO PMID:28851948; ISO PMID:34368810
- Chrnb4 (cholinergic receptor, nicotinic, beta polypeptide 4): ISO from CTD PMID:29666375 | susceptibility, ISO PMID:22042774
- Comt (catechol-O-methyltransferase): ISO PMID:21423427; ISO PMID:24902721 | onset, ISO PMID:17206495 | sexual dimorphism, ISO PMID:16499480 | susceptibility, ISO PMID:16395295; ISO PMID:20188797; ISO PMID:21312287; 1 more | treatment, ISO PMID:16876132
- Creb1 (cAMP responsive element binding protein 1): ISO PMID:20047710 | treatment, IDA PMID:19212318
- Cxcl15 (C-X-C motif chemokine ligand 15): ISO from CTD PMID:28864214
- Cyp2a5 (cytochrome P450, family 2, subfamily a, polypeptide 5): ISO from OMIM; ISO from CTD PMID:11259349
- Cyp2b10 (cytochrome P450, family 2, subfamily b, polypeptide 10): ISO from CTD PMID:20418888 | susceptibility, ISO PMID:25489907 | treatment, ISO PMID:17223085; ISO PMID:17654295; ISO PMID:26153084
- Dbi (diazepam binding inhibitor): IEP PMID:11750077
- Ddc (dopa decarboxylase): susceptibility, ISO PMID:15879433; ISO PMID:16740595; ISO PMID:17184203
- Ddr2 (discoidin domain receptor family, member 2): ISO from CTD PMID:29216386
- Dhrs7 (dehydrogenase/reductase 7): ISO from CTD PMID:29216386
- Drd2 (dopamine receptor D2): ISO PMID:17108814; ISO from CTD PMID:18579413 | susceptibility, ISO PMID:17085484; ISO PMID:22382052 | treatment, ISO PMID:17654295
- Drd4 (dopamine receptor D4): susceptibility, ISO PMID:31903031
- Egfr (epidermal growth factor receptor): ISO PMID:21475988
- Egln2 (egl-9 family hypoxia-inducible factor 2): ISO from CTD PMID:20418890
- Fignl1 (fidgetin-like 1): susceptibility, ISO PMID:16740595
- Fos (Fos proto-oncogene, AP-1 transcription factor subunit): ISO PMID:22048468; ISO PMID:9789813 | treatment, ISO PMID:15026155; ISO PMID:26169054
- Fosb (Fos B proto-oncogene, AP-1 transcription factor subunit): IMP PMID:17468183; ISO PMID:17333132
- Gabbr1 (gamma-aminobutyric acid type B receptor subunit 1): susceptibility, ISO PMID:19763258
- Gabbr2 (gamma-aminobutyric acid type B receptor subunit 2): ISO from CTD; ISO from OMIM; ISO PMID:16794563; 1 more | susceptibility, ISO PMID:19763258
- Galr1 (galanin receptor 1): susceptibility, ISO PMID:21430647
- Gdnf (glial cell line derived neurotrophic factor): IEP PMID:34508846; ISO PMID:25155311
- Grin2b (glutamate receptor, ionotropic, NMDA2B (epsilon 2)): severity, ISO PMID:28900078
- Grm5 (glutamate receptor, metabotropic 5): ISO PMID:23248277
- H19 (H19, imprinted maternally expressed transcript): ISO from CTD PMID:32739445
- Hcrt (hypocretin): ISO PMID:22846875
- Hint1 (histidine triad nucleotide binding protein 1): ISO from CTD PMID:20514075
- Htr1a (5-hydroxytryptamine (serotonin) receptor 1A): treatment, ISO PMID:22921986
- Htr1b (5-hydroxytryptamine (serotonin) receptor 1B): sexual dimorphism, ISO PMID:28923721
- Htr2a (5-hydroxytryptamine (serotonin) receptor 2A): severity, ISO PMID:25366721; ISO PMID:28900078 | treatment, ISO PMID:22342986
- Htr2c (5-hydroxytryptamine (serotonin) receptor 2C): treatment, ISO PMID:22342986
- Htr3a (5-hydroxytryptamine (serotonin) receptor 3A): ISO PMID:23290502; ISO PMID:24590108; ISO PMID:30405098; 1 more
- Il1rn (interleukin 1 receptor antagonist): treatment, ISO PMID:10792346
- Il6 (interleukin 6): ISO from CTD PMID:28864214
- Lcp1 (lymphocyte cytosolic protein 1): ISO from CTD PMID:18438686 | susceptibility, ISO PMID:18438686
- Lhb (luteinizing hormone beta): ISO from CTD PMID:12893845
- Lysmd3 (LysM, putative peptidoglycan-binding, domain containing 3): ISO from CTD PMID:18438686
- Mir218-2 (microRNA 218-2): ISO from CTD PMID:28864214
- Ncam1 (neural cell adhesion molecule 1): susceptibility, ISO PMID:17085484
- Ngf (nerve growth factor): IEP PMID:34508846
- Npy1r (neuropeptide Y receptor Y1): ISO PMID:22309839
- Npy2r (neuropeptide Y receptor Y2): ISO PMID:21195134 | sexual dimorphism, ISO PMID:20811389
- Nr3c1 (nuclear receptor subfamily 3, group C, member 1): ISO PMID:23543128
- Nrg1 (neuregulin 1): sexual dimorphism, ISO PMID:27353026
- Nrxn3 (neurexin III): ISO PMID:25450229 | ameliorates, ISO PMID:22716474 | severity, ISO PMID:19658047
- Ntrk2 (neurotrophic tyrosine kinase, receptor, type 2): ISO PMID:16713586; ISO PMID:16794563; ISO PMID:18534558; 2 more
- Nts (neurotensin): ameliorates, ISO PMID:18687313
- Oprl1 (opioid receptor-like 1): ISO PMID:34854073
- Oprm1 (opioid receptor, mu 1): disease progression, ISO PMID:19959688
- Pdyn (prodynorphin): ISO PMID:27430399
- Pitrm1 (pitrilysin metallepetidase 1): ISO from CTD PMID:29216386
- Plekhg1 (pleckstrin homology and RhoGEF domain containing G1): ISO from CTD PMID:18438686
- Pnoc (prepronociceptin): ISO PMID:27430399
- Pomc (pro-opiomelanocortin-alpha): ISO PMID:29871818
- Rabep2 (rabaptin, RAB GTPase binding effector protein 2): ISO PMID:9789813
- Rad52 (RAD52 homolog, DNA repair protein): susceptibility, ISO PMID:26629180
- Rapgef3 (Rap guanine nucleotide exchange factor (GEF) 3): ISO PMID:15274052
- Rptor (regulatory associated protein of MTOR, complex 1): ISO from CTD PMID:18438686 | susceptibility, ISO PMID:18438686
- Slc1a2 (solute carrier family 1 (glial high affinity glutamate transporter), member 2): IEP PMID:33242460; ISO PMID:29753887 | treatment, ISO PMID:27060486
- Slc6a3 (solute carrier family 6 (neurotransmitter transporter, dopamine), member 3): ISO from CTD; ISO from OMIM; ISO from ClinVar PMID:25741868; 1 more | severity, ISO PMID:25526961
- Slc7a11 (solute carrier family 7 (cationic amino acid transporter, y+ system), member 11): ISO PMID:29753887
- Tlr3 (toll-like receptor 3): ISO PMID:20935192
- Tph1 (tryptophan hydroxylase 1): ISO PMID:15635702
- Ttc12 (tetratricopeptide repeat domain 12): ISO PMID:25273375 | susceptibility, ISO PMID:17085484; ISO PMID:21168125; ISO PMID:30104163

Shown not to apply (2):
- Chrnb3 : no association, ISO PMID:19482438
- Oprm1 : no association, ISO PMID:26042510
